Organism: Mus musculus
Source: Gene Ontology annotations
Aspect: biological process
Evidence codes: IMP mutant phenotype

Genes annotated directly (1):
- Il1r1 (interleukin 1 receptor, type I): acts upstream of or within, IMP PMID:23395675

GO term: positive regulation of interleukin-1-mediated signaling pathway
Any process that activates or increases the frequency, rate or extent of interleukin-1-mediated signaling pathway.
Identifier: GO:2000661
Synonyms: positive regulation of IL-1-mediated signaling pathway; positive regulation of interleukin-1-mediated signalling pathway
Parent terms: is a positive regulation of cytokine-mediated signaling pathway; is a regulation of interleukin-1-mediated signaling pathway
Regulates: positively regulates interleukin-1-mediated signaling pathway
